Organism: Homo sapiens
Source: Harmonizome dataset GO Biological Process Annotations 2015
Set type: biological process

Genes (25):
CELF1, CELF4, LUC7L, LUC7L2, LUC7L3, MBNL1, NOL3, PSIP1, PTBP2, RBMXL1, SETX, SF1, SF3A1, SF3A2, SF3A3, SFSWAP, SLU7, SNRPC, SRSF1, SRSF10, SRSF12, SRSF5, SRSF6, SRSF9, YTHDC1

Set: mrna splice site selection
Selection of a splice site by components of the assembling spliceosome. (Gene Ontology, GO_0006376)
Link: http://amigo.geneontology.org/amigo/term/GO:0006376
